CHILD syndrome
Rattus norvegicus, Rat Genome Database disease ontology annotations

A syndrome characterized by congenital hemidysplasia, ichythyosiform erythrodema, and limb defects that has material basis in heterozygous mutation in the NSDHL gene on chromosome Xq28.

Identifier: DOID:0111822
Synonyms: CHILD nevus; congenital hemidysplasia with ichthyosiform erythroderma and limb defects; congenital hemidysplasia with ichthyosiform nevus and limbs defects; unilateral ichthyosiform erythroderma, with ipsilateral malformations, especially absence deformity of limbs
Parent terms: is a autosomal recessive congenital ichthyosis; is a X-linked dominant disease; is a syndrome; is a Congenital Limb Deformities; is a Multiple Abnormalities
Evidence codes: ISO sequence orthology

Genes annotated directly (1):
- Nsdhl (NAD(P) dependent 3-beta-hydroxysteroid dehydrogenase NSDHL): ISO from OMIM; ISO from ClinVar PMID:10710235; ISO from CTD PMID:25526675
